microRNA set: GO0055037 recycling endosome
Species: Homo sapiens
Database: miEAA, miRWalk GO mature

microRNAs (56):
hsa-miR-218-5p, hsa-miR-374b-5p, hsa-miR-128-3p, hsa-let-7f-5p, hsa-miR-423-5p, hsa-miR-181a-5p, hsa-let-7d-5p, hsa-miR-320a-3p, hsa-miR-155-5p, hsa-miR-186-5p, hsa-miR-769-5p, hsa-miR-20a-5p, hsa-miR-27a-3p, hsa-miR-19a-3p, hsa-miR-652-3p, hsa-miR-34a-5p, hsa-miR-210-3p, hsa-miR-421, hsa-miR-744-5p, hsa-miR-16-5p, hsa-miR-29a-3p, hsa-miR-92a-3p, hsa-miR-106b-5p, hsa-miR-455-3p, hsa-miR-373-3p,
hsa-miR-335-5p, hsa-miR-103a-3p, hsa-miR-193b-3p, hsa-miR-766-3p, hsa-miR-1-3p, hsa-miR-203a-3p, hsa-miR-19b-3p, hsa-miR-30a-5p, hsa-miR-98-5p, hsa-miR-101-3p, hsa-miR-324-3p, hsa-miR-197-3p, hsa-miR-122-5p, hsa-miR-24-3p, hsa-let-7b-5p, hsa-miR-26b-5p, hsa-miR-222-3p, hsa-miR-324-5p, hsa-miR-484, hsa-miR-744-3p, hsa-miR-9-5p, hsa-miR-23b-3p, hsa-miR-93-5p, hsa-miR-145-5p, hsa-miR-340-5p,
hsa-miR-615-3p, hsa-miR-423-3p, hsa-miR-132-3p, hsa-miR-21-5p, hsa-miR-124-3p, hsa-miR-7-5p
